Organism: Homo sapiens
Source: UniBind robust binding sites (part 11 of 11)
Method: ChIP-seq peaks with a well-placed motif match, within 1000 bases of a transcription start site; from most of the collection's experiments

Genes with a site, most supported first, continued:
KRT8P52, PPIAP68, ENSG00000237892, LOC100533727, CPS1, LANCL1, RNA5SP119, AC108066.2, AC093865.1, LINC01953, SPAG16, ENSG00000196096, AC072062.1, ABCA12, LINC02862, LINC01614, ENSG00000288791, ENSG00000279348, IGFBP5, ENSG00000234588, TNS1-AS1, MIR6513, VIL1, WNT6, ENSG00000232789,
DES, ENSG00000227432, LOC105373888, ENSG00000231802, AC019211.1, AC067956.1, PAX3, CCDC140, ENSG00000224826, CCDC195, ENSG00000279015, LOC124900533, CCL20, ENSG00000272237, SPHKAP, DNER, ENSG00000230385, GPR55, ENSG00000251485, ECEL1P2, ENSG00000204121, AC068134.2, CHRND, LOC101928881, ENSG00000289129,
UGT1A9, UGT1A6, UGT1A4, UGT1A3, TRPM8, SPP2, ENSG00000280744, AC064874.1, RNU1-31P, ASB18, LOC93463, COL6A3, PRLH, LOC124900521, ENSG00000288857, AC023787.1, ENSG00000220256, MIR149, GPC1-AS1, TANAR, AC093585.1, ENSG00000225521, MTERF4, ENSG00000289253, GAL3ST2,
ENSG00000215023, NEU4, AL136531.1, ENSG00000234282, ENSG00000289955, TMEM239, GNRH2, OXT, AVP, ENSG00000288577, SIGLEC1, AL031670.1, AL356414.1, PRND, AL121890.3, LINC00658, LOC124904863, RNU1-55P, CHGB, RN7SL498P, AL035461.2, SYNCRIPP1, AL080248.1, HSPBAP1P1, LAMP5,
LAMP5-AS1, AL354824.1, ENSG00000289505, AL136460.1, AL049794.2, AL121892.1, BANF2, RPL15P1, ENSG00000237259, RNU6ATAC34P, LOC124904880, ENSG00000278041, ENSG00000258197, ENSG00000289590, ENSG00000230492, AL049651.2, CD93, LINC00656, RNA5SP478, AL109954.2, CST5, ENSG00000290390, SYNDIG1, AL049594.1, CST7,
AL121772.3, AL078587.1, AL078587.2, AL121904.2, ENSG00000277112, ENSG00000290900, HM13-IT1, COX4I2, ABALON, FOXS1, MIR1825, LOC101929698, ENSG00000228958, ENSG00000290934, ENSG00000222460, ENSG00000289373, BPI, AL391095.3, SNORA71C, LOC124904975, ADIG, ENSG00000289012, SLC32A1, ENSG00000229976, LINC01370,
ENSG00000235088, PTPRT, PTPRT-DT, RN7SL666P, ENSG00000237555, SGK2, GTSF1L, HNF4A-AS1, MIR3646, ENSG00000226243, PKIG, KCNS1, WFDC5, AL021578.1, TP53TG5, AL031663.3, SPINT3, WFDC10B, MIR3617, RNU6ATAC38P, CD40, EYA2-AS1, LOC101927377, ENSG00000234967, AL357558.1,
LINC01523, ENSG00000237423, ENSG00000276923, AL121888.2, RNU6-919P, ENSG00000231265, CEBPB, PELATON, MIR645, ENSG00000231302, ENSG00000228663, AL050404.1, MIR3194, AL109610.1, ENSG00000231703, MIR4756, AL157414.1, MIR4325, AL109955.2, ENSG00000124097, PCK1, AL035541.1, ANKRD60, APCDD1L-DT, AL132655.2,
MIR296, PHACTR3, ENSG00000228340, MIR646, LOC105372703, CDH4-AS1, MIR1257, RBBP8NL, MIR133A2, ENSG00000232121, LINC00659, ENSG00000236527, AL117379.1, ENSG00000125514, MIR4326, ENSG00000279610, MIR1914, UCKL1-AS1, IQSEC3P3, LOC102724560, ENSG00000279579, LINC01667, ENSG00000277572, RBM11, SAMSN1-AS1,
AJ009632.1, C21orf91-OT1, ENSG00000244676, AL109763.1, LINC00515, AP001596.1, ENSG00000231236, LINC00161, AF124730.1, LINC00189, GRIK1, ENSG00000236612, LINC01690, AP000290.1, ENSG00000229086, RPS5P2, LINC00160, LOC105369306, ENSG00000226054, RIPPLY3, TTC3-AS1, KCNJ15, LOC105372802, ENSG00000227406, AL773573.1,
LINC00323, FAM3B, ENSG00000184012, LINC00112, LINC00479, ENSG00000289322, TMPRSS3, RNU6-1149P, U2AF1, ENSG00000286549, ENSG00000289546, DNMT3L, ENSG00000287088, KRTAP10-2, KRTAP10-3, KRTAP12-4, KRTAP12-3, KRTAP12-5P, LINC00165, BX322557.2, COL18A1-AS2, AL133493.2, AJ239328.1, AP001476.2, COL6A2,
ENSG00000228404, LOC128092249, FRG1FP, ENSG00000283023, LINC01665, XKR3, ENSG00000253691, ENSG00000253481, GAB4, IL9RP6, ENSG00000290931, ENSG00000203416, ENSG00000228045, LINC00528, ENSG00000235617, ARL2BPP10, AC007326.2, FAM246C, ENSG00000281548, MIR185, SMPD4P1, ENSG00000290981, SERPIND1, ENSG00000284060, AC002472.1,
TUBA3GP, TOP3B, ENSG00000253794, PRAMENP, ENSG00000233720, IGLV11-55, VPREB1, ENSG00000286129, IGLV1-47, IGLVVII-41-1, IGLV1-36, ENSG00000253631, ENSG00000253120, ENSG00000253920, IGLV3-19, ENSG00000278667, IGLL5, IGLC4, IGLJ5, IGLJ7, IGLC7, AP000345.3, ENSG00000275609, AP000350.6, SUSD2,
ENSG00000284233, AL022323.5, KIAA1671-AS1, ENSG00000285690, ENSG00000231466, AL008721.1, AL022324.3, ENSG00000271138, MYO18B, SEZ6L, MIR548J, ENSG00000226912, ENSG00000277941, LINC01638, ENSG00000230051, LOC105372980, ENSG00000227838, MN1, ENSG00000276675, ENSG00000235786, LOC102723305, ENSG00000289888, RNF215, RNU6-564P, AC004832.4,
AC004832.5, SEC14L3, LOC107985579, ENSG00000237977, PLA2G3, PIK3IP1, ENSG00000228839, RPS26P59, MIR7109, ENSG00000285404, ENSG00000227813, Z83839.2, Z82198.1, Z82173.1, AL049748.1, Z95114.1, NCF4-AS1, CSF2RBP1, ENSG00000201078, ENSG00000231467, MFNG, ENSG00000278948, AL031587.4, APOBEC3A, APOBEC3B,
LOC107985563, APOBEC3H, SNORD83B, SNORD83A, MIURF, GRAP2, ENSG00000227413, RPL4P6, CSDC2, LOC105373044, PHETA2, LOC105377203, ENSG00000289517, ENSG00000226989, ENSG00000223843, SHISAL1, ENSG00000279642, MIR1249, AL021391.1, MIR4762, ENSG00000289160, MIRLET7A3, FP325332.1, TBC1D22A-AS1, ENSG00000278881,
ENSG00000232897, AL008720.1, ENSG00000288834, HDAC10, AC000050.1, ENSG00000224318, AC087428.1, IL5RA, ENSG00000275981, EGOT, AC077690.1, AC037193.1, IL17RC, ENSG00000288550, AC022007.1, LINC00852, AC027128.1, HRH1, ENSG00000225275, ENSG00000228242, ENSG00000290044, AC093496.1, SH3BP5-AS1, EAF1, METTL6,
MIR4270, COLQ, GALNT15, AC091493.1, ENSG00000236380, ZNF385D, ENSG00000265028, ENSG00000272554, TOP2B, MIR4442, RBMS3-AS3, RBMS3-AS2, KLHL25P1, GADL1, H3P11, RPL31P18, CCR4, LINC01811, DCLK3, RNU7-73P, MIR26A1, SLC22A14, CCR8, AC099332.1, RN7SKP58,
KLHL40, CCDC13-AS1, ZNF662, ENSG00000227245, C3orf86P, ENSG00000214825, ENSG00000186448, ENSG00000233509, RN7SL145P, ENSG00000279017, SLC6A20, ENSG00000288720, CCR9, ENSG00000288703, PRSS43P, SNORD13P3, COL7A1, MIR425, ENSG00000244730, CDHR4, MST1R, AC105935.1, ENSG00000207922, LSMEM2, ZMYND10,
C3orf18, ENSG00000240959, TLR9, ITIH4-AS1, CACNA2D3, LRTM1, ENSG00000240708, AC121764.1, ENSG00000239831, ACOX2, FAM107A, AC138057.1, ENSG00000225673, FEZF2, PSMD6-AS1, PRICKLE2-AS1, LOC124906380, ENSG00000239926, ADAMTS9, TAFA1, ENSG00000290077, AC097634.2, CCDC137P1, AC134508.2, MTCO3P47,
LINC00960, AC108690.1, LINC02008, CADM2, LINC00506, RCC2P5, ENSG00000248365, LOC105373999, AC078828.1, TMEM30CP, RNU6-865P, RPL32P7, RDUR, ENSG00000241754, ENSG00000239455, LINC01215, HHLA2, LOC105374042, CD200, CD200R1, ENSG00000288079, TIGIT, ENSG00000240002, LOC124909412, RN7SL762P,
FSTL1, STXBP5L, AC072026.2, ARGFX, HCLS1, GOLGB1, ENSG00000288868, PARP15, PARP14, ENSG00000288806, LOC124906346, ENSG00000244286, LOC124909425, LOC124909426, AC063919.2, PRR23E, ABTB1, AC117480.1, KBTBD12, RNU6-823P, DNAJB8, LOC124900558, ENSG00000243022, AC112484.1, CIDECP2,
EFCC1, GP9, TRH, COL6A5, ENSG00000289118, BFSP2-AS1, ENSG00000243832, ENSG00000214289, AC016931.1, AC007159.1, CLDN18, ENSG00000286396, NME9, ENSG00000242244, LINC01391, CLSTN2, CLSTN2-AS1, AC108727.2, KRT18P35, HLMR1, AC018450.1, ENSG00000244493, ENSG00000248374, AC107021.1, ZIC4,
LOC124909496, LINC02032, AC092958.4, CPB1, AC093001.2, ENSG00000242791, AC117386.2, ENSG00000244541, ENSG00000244668, P2RY12, ENSG00000242908, PLCH1-AS1, KCNAB1, RN7SKP177, LXN, ENSG00000244009, RNU4-38P, SLC7A14-AS1, ENSG00000289233, ENSG00000240704, SLC2A2, LOC102724479, MTCO1P58, TNFSF10, EEF1B2P8,
AC117465.1, LINC02015, AC007953.1, ENSG00000240429, RNU6-486P, RNA5SP150, AC012081.1, ENSG00000238837, DCUN1D1, HTR3D, ENSG00000288576, RPL4P4, IGF2BP2-AS1, ENSG00000234548, ENSG00000226859, AHSG, RNU6-1105P, SNORA4, RTP1, AC108681.1, AC092941.1, AC092941.2, FLJ42393, GMNC, ENSG00000229155,
AC080129.1, LINC02037, AC117469.1, AC106706.1, AC106706.2, FAM151AP1, APOD, MUC4, SDHAP1, UBXN7-AS1, MIR922, ENSG00000290937, ZNF718, PDE6B, AC139887.1, AC139887.3, AC139887.5, AC078852.1, AL121750.1, ENSG00000274693, HGFAC, ENSG00000250986, EVC2, ENSG00000288588, PSAPL1,
AFAP1-AS1, MIR95, LINC02517, GPR78, HMX1, ENSG00000249219, SLC2A9, RAF1P1, AC025539.1, CD38, FGFBP2, ENSG00000251516, MIR573, AC092436.3, AC133961.1, LINC02506, AL136537.1, TLR1, AC095057.2, LINC02265, RPL37P14, ENSG00000248283, AC097451.1, RPL21P52, ENSG00000242262,
CORIN, LOC124900886, SCFD2-AS1, SPINK2, AC093725.2, LINC02271, LOC100419046, ENSG00000248547, UGT2B7, AC009570.1, GC, RASSF6, CXCL5, ENSG00000287037, ART3, AC107072.1, CXCL13, NAA11, OR7E94P, ENSG00000290776, AC092542.1, ENSG00000248408, RPL7AP26, TMEM150C, AC073840.1,
RN7SL552P, WDFY3-AS2, RPL6P13, DMP1-AS1, SPP1, AC093810.1, ENSG00000227118, ADH5, LOC100507053, ADH1A, ADH1C, ENSG00000250300, ENSG00000250403, BDH2, ENSG00000248740, TACR3, RNU6-553P, ENSG00000249257, LRIT3, RNF14P2, ENPEP, ENSG00000288691, LINC02945, MIR1243, ENSG00000250272,
AC106892.1, RNU6-119P, NDST3, ENSG00000230671, AC093752.2, ENSG00000250344, SMIM43, PP12613, AC053545.1, LOC124900774, ENSG00000248491, AC093591.2, PLK4, AC093916.1, PABPC4L, LINC02511, ENSG00000251440, LINC00499, RN7SL382P, ENSG00000201533, ENSG00000286320, ENSG00000290022, ENSG00000250698, RN7SL152P, AC097658.2,
MIR3139, HHIP, HHIP-AS1, RN7SKP235, ENSG00000249245, MIR7849, TTC29, AC092435.1, MIR4799, MAB21L2, SNORD73B, RN7SL446P, AC106865.2, RNF175, ENSG00000287770, LRAT, NPY2R, ENSG00000250538, LOC105377503, LINC02433, GASK1B-AS1, NUDT19P5, LOC101928007, TKTL2, TRIM61,
TRIM60, LOC100420386, LINC01179, RNY4P17, ENSG00000289249, LINC02174, AC093849.3, ENSG00000286039, LINC02269, LOC105377543, ENSG00000289520, ENSG00000249084, AGA-DT, AC114798.1, AC019193.2, CLDN22, AC074194.1, ENSG00000283355, ENSG00000271538, SLED1, AC084871.1, ENSG00000289197, KLKB1, F11, LOC105377603,
AC105924.1, ENSG00000271307, ENSG00000260774, LOC100310782, SLC9A3, ENSG00000250385, ENSG00000247872, SLC6A19, SLC6A3, AC112176.1, IRX4-DT, AC126768.1, AC126768.2, AC091891.1, ENSG00000248118, IRX1, MTCO2P30, MTCO1P31, MIR4278, AC122710.1, AC116361.1, ENSG00000279264, ENSG00000279698, MIR6131, LINC02212,
ENSG00000251196, ENSG00000251548, LINC01194, LOC105374655, ENSG00000243538, AC026785.3, LINC02217, LINC02218, ENSG00000287471, ENSG00000286961, LOC100533667, ENSG00000250984, ENSG00000253940, AC022447.7, AC034223.1, ENSG00000288579, ENSG00000250767, AGXT2, IL7R, ENSG00000248539, ENSG00000248461, EGFLAM-AS2, ENSG00000250629, AC008964.1, RPSAP38,
CCDC152, PRELID3BP5, C5orf34, AC114956.1, ENSG00000285831, HSPB3, IL31RA, RNU6-299P, AC008391.1, AC008786.1, PART1, ENSG00000273701, ENSG00000275634, SMIM15, ENSG00000251279, ENSG00000251682, LOC124900212, ENSG00000248846, TILRLS, AC010273.3, ENSG00000249352, ENSG00000220986, SNORA50D, BDP1, ENSG00000244061,
AC093278.2, AC063979.2, LOC101060067, ENSG00000249743, LINC01332, ENSG00000242198, IQGAP2-AS1, DMGDH, BHMT2, CMYA5, ANKRD34B, AC008434.1, ENSG00000248794, ACOT12, ENSG00000214857, ENSG00000248192, VCAN, RN7SKP295, RNU6-606P, AC114971.1, ENSG00000289184, ENSG00000245526, ENSG00000289008, AC008525.2, LINC01339,
AC093281.1, RPS18P7, AC008799.2, ENSG00000250049, ENSG00000289274, RNU6-308P, AC020900.1, ERAP2, ENSG00000251513, ENSG00000248202, RPS9P3, ENSG00000249495, NUDT12, LINC01950, PSMC1P5, AC024587.2, RN7SL782P, RN7SKP122, LOC285638, ENSG00000288965, EPB41L4A, ARL14EPL, AC116362.2, RNU6-752P, SELENOTP2,
CTXN3, SLC27A6, ENSG00000249312, CSF2, IL13, ENSG00000230612, CCNI2, ENSG00000279197, WSPAR, ENSG00000250564, LINC01843, MTCYBP18, MTND6P4, TIFAB, NEUROG1, SMIM32, NPY6R, CDC23, KDM3B, ENSG00000249689, PSD2, ENSG00000283155, VTRNA1-1, ENSG00000292256, VTRNA1-2,
PCDHA5, PCDHA6, PCDHA11, AC005609.4, PCDHB17P, PCDHB14, ENSG00000279983, PCDHGA1, PCDHGB5, RN7SL68P, PCDHGC4, PCDHGC5, RNF14, AC005592.2, RNU7-156P, ENSG00000285605, AC008700.1, POU4F3, STK32A, ENSG00000250343, JAKMIP2-AS1, JAKMIP2, ENSG00000253865, ENSG00000251583, CAMK2A,
ARSI, ENSG00000286331, ENSG00000250309, GPX3, LOC105378231, AC011374.1, GLRA1, LINC01933, RN7SL177P, AC026688.2, LOC100128833, ENSG00000248626, ZBED8, LINC02159, GABRG2, LOC101927908, AC008708.1, TENM2, ENSG00000253660, RARS1, ENSG00000254042, ENSG00000253269, ENSG00000253858, LOC105377724, LINC01944,
ENSG00000253959, LINC01411, ENSG00000250256, AC113391.1, LINC01574, ENSG00000248996, AC106795.3, ENSG00000253698, RN7SL646P, AC008659.1, ENSG00000285978, ZNF454, AC136628.1, ENSG00000290043, ENSG00000250999, LTC4S, BTNL3, OR2V1, ENSG00000285578, IRF4, AL392183.1, AL033381.3, ENSG00000218027, LOC124906551, LINC02525,
ENSG00000216307, ENSG00000237716, AL162718.3, AL034376.2, AL359643.2, MIR3691, AL136307.1, AL136361.1, ENSG00000230570, ENSG00000219993, RPL29P1, AL359378.1, MIR5689HG, AL022724.3, ADTRP, AL022724.2, LOC101928253, AL008729.2, RNU6-793P, ENSG00000287626, RNA5SP204, ENSG00000227803, LINC00581, KAAG1, ARMH2,
ASS1P1, AL133268.4, ENSG00000262400, ENSG00000217805, H2BC1, H2AC1, H2BC2P, H2AC2P, TRIM38, H3C5P, BTN2A2, H4C9, ENSG00000290032, ZNF204P, AL009179.3, GPR89P, ENSG00000291008, ENSG00000176933, NKAPL, ZSCAN26, ENSG00000276302, ZSCAN31, ENSG00000289467, ENSG00000290051, GPX5,
ZNF311, LINC01015, HLA-F-AS1, ENSG00000227758, ENSG00000273340, HLA-A, ENSG00000227766, HCG9, DDX39BP2, TRIM26BP, ENSG00000280128, DHX16, ENSG00000237775, MUC22, ENSG00000204528, POU5F1, ENSG00000229836, ENSG00000271581, MICA-AS1, LINC01149, NFKBIL1, ATP6V1G2, ATP6V1G2-DDX39B, TNF, SNORA38,
ENSG00000291302, LY6G6D, ENSG00000235663, HSPA1A, HSPA1L, CFB, ENSG00000286974, PBX2, ENSG00000225914, ENSG00000196301, HLA-DPA1, RGL2, LINC00336, ENSG00000287089, CYCSP55, ENSG00000196114, SCUBE3, ENSG00000227154, LHFPL5, RN7SL502P, RNU1-88P, AL122034.1, ENSG00000286672, CMTR1, GLO1,
ENSG00000231150, GLP1R, ENSG00000218986, RPL23P6, LOC105375050, RNU6-250P, APOBEC2, TREML2, TREM1, ENSG00000223946, MRPS10, PPP2R5D-DT, RPS2P28, TJAP1, RSPH9, LINC03040, AL109615.4, ENSG00000272442, NUDT19P4, RPL36P10, ENSG00000226068, RHAG, IL17A, RN7SL244P, ENSG00000218261,
TINAG, ENSG00000216347, ENSG00000262651, RIMS1, ENSG00000239626, COX7A2, RNU1-34P, LINC02540, AL359715.3, PRSS35, ENSG00000111850, LOC124901358, ENSG00000224944, ENSG00000219387, RPS7P8, CCNC, ENSG00000228082, LOC105377918, MIR587, GPR6, METTL24, DDO, ENSG00000219150, Z97989.1, ENSG00000237234,
Z99289.3, ENSG00000285446, ZUP1, ROS1, LOC107986524, RNU4-35P, ENSG00000219784, RNU4-76P, ENSG00000218180, ENSG00000277408, LOC102723341, ENSG00000217404, KIAA0408, SAMD3, TMEM200A, LOC100421775, MOXD1, TAAR8, TAAR5, VNN3P, ENSG00000234567, LOC128092253, LINC01010, ENSG00000218772, AL596188.1,
AL121970.1, LOC124901407, PDE7B, RN7SKP299, RPL7AP37, ENSG00000213108, ENSG00000220412, LINC02539, ENSG00000226004, ENSG00000229922, PBOV1, CCDC28A, CCDC28A-AS1, ENSG00000272446, LINC01625, LINC02941, ENSG00000288714, ENSG00000236822, ENSG00000257065, ADGB, ENSG00000289045, RNU7-3P, LRP11-AS1, RAET1G, ENSG00000216621,
AL078582.2, LINC02840, ENSG00000220745, CLDN20, ENSG00000288910, TMEM242, ENSG00000271040, TULP4, AMZ2P2, RNU6-293P, LOC112267968, FNDC1-AS1, MAS1, AL109933.5, ENSG00000292246, LOC102724087, AL590286.2, ENSG00000217878, RNU6-730P, LINC00602, AL627443.3, ENSG00000291286, TTLL2, ENSG00000217447, ENSG00000287594,
AL606970.5, AL138918.1, SMOC2, LOC101929460, LINC02519, AL135910.1, LINC00242, AL049612.1, LOC285804, AL031259.1, FAM157D, ENSG00000248767, AC147651.3, ENSG00000224079, IMMP1LP3, ENSG00000288792, AC073316.1, AC092171.2, OCM, SNORA80D, ALG1L5P, LOC107986763, ENSG00000236712, LOC100533631, LOC105375148,
AC011287.1, LINC02587, AGR2, ENSG00000236318, LINC02889, RN7SKP266, AC003986.2, ENSG00000223838, ITGB8-AS1, MIR1183, NPY, ENSG00000271330, AC003093.1, ENSG00000234999, SPMIP4, AC005165.3, ENSG00000289053, KIAA0087, ENSG00000280255, ENSG00000278020, ENSG00000278592, ENSG00000233830, JAZF1, ENSG00000234336, AC005162.2,
FKBP14, LINC01176, ENSG00000223419, INMT, INMT-MINDY4, AQP1, GHRHR, ITPRID1, PPP1R17, RPS29P14, AC007350.1, LINC03013, AC007327.2, AC007349.2, TRGV11, TRGVB, AMPH, LOC100422519, ENSG00000233225, SUGCT-AS1, AC005160.1, LINC01449, INHBA-AS1, LINC01448, MIR6838,
MIR4649, MYL7, MYO1G, NACAD, SNORA5B, SNORA5C, SNORA5A, AC023669.2, LINC01447, PKD1L1-AS1, SUN3, AC005999.2, VSTM2A, RPL31P35, ENSG00000218586, ENSG00000230564, FKBP9P1, ENSG00000223559, MIR3147HG, MIR3147, ENSG00000280225, ENSG00000224484, ENSG00000232727, LOC124901656, LOC402279,
ENSG00000229886, ENSG00000225209, GALNT17, GTF2IP4, SPDYE10, MIR4284, LAT2, RCC1L, CCL26, ENSG00000230882, RNU6-863P, SSC4D, DTX2, RPL13AP17, LOC105375366, CD36, EIF4EP4, AC079799.1, CROT, TP53TG1, ENSG00000273623, ENSG00000276185, ENSG00000228928, FAM237B, CLDN12,
ENSG00000273299, GATAD1, TMBIM7P, AC007566.1, AC003092.1, COL1A2, ATP5PBP2, ENSG00000219807, PON1, DYNC1I1, ENSG00000279067, TAC1, KPNA7, AZGP1, GAL3ST4, PVRIG, PILRA, EPO, MIR4653, LNCPRESS1, MYL10, AC005086.2, ENSG00000278586, POLR2J, RASA4B,
KMT2E, ENSG00000239569, DCAF13P1, ENSG00000243193, LOC105375448, LRRN3, ENSG00000287011, PPP1R3A, ENSG00000235945, ENSG00000276100, MIR6132, ST7-AS2, ASZ1, CTTNBP2, ENSG00000213310, RPL18P4, FEZF1, MIR129-1, RNU7-54P, ENSG00000273270, ENSG00000242588, RPS10P15, FLNC, KCP, AC084864.1,
UBE2H, ENSG00000244036, ZC3HC1, ENSG00000270992, CPA5, LOC100133252, LINC00513, AC058791.1, RNU6-1010P, ENSG00000236281, ENSG00000233263, ENSG00000236386, AC008154.1, AKR1B10, AC083870.1, AC009542.1, ENSG00000290805, ENSG00000271414, RNU6-1154P, RNU6-223P, LOC105375523, DGKI, ENSG00000289438, CREB3L2-AS1, ENSG00000234658,
SVOPL, RPL17P27, RNU6-1272P, CLEC2L, RNU1-58P, AC005692.1, TRBV5-1, TRBV6-1, ENSG00000239944, TRBV9, TRBV12-5, TRBV24-1, TRBV29-1, PRSS2, TRBJ2-1, TRBJ2-2, TRBJ2-2P, TRBJ2-3, TRBJ2-4, TRBJ2-5, TRBJ2-6, TRBJ2-7, RN7SL535P, LOC154761, RNU6ATAC40P,
ENSG00000214035, ENSG00000288997, AC004877.1, ENSG00000276538, LINC00996, GIMAP4, TMEM176A, TMEM176B, RNU6-604P, ENSG00000225416, ENSG00000224104, LINC01287, AC005998.1, HTR5A-AS1, ENSG00000289248, ENSG00000218672, AC008060.2, LOC389602, RNF32-AS1, AC006357.1, ENSG00000225365, RPL21P76, LINC00689, AC007269.1, ENSG00000229435,
ENSG00000288985, FAM87A, AF067845.5, KBTBD11-AS1, ENSG00000289473, ENSG00000289036, LINC03021, AC115485.1, ANGPT2, LOC124901872, AF233439.2, ENSG00000284728, FAM66B, LINC02949, RN7SL178P, ENSG00000254091, TNKS, MIR124-1HG, MIR124-1, AF131215.4, MTMR9, AF131216.4, ENSG00000227203, ENSG00000284610, LOC729732,
ENSG00000284613, ADAM24P, ENSG00000277466, ENSG00000271654, LOC105379311, SLC18A1, LZTS1-AS1, AC023403.1, AC018541.1, LINC02153, LOC124901902, AC037459.3, RN7SL303P, AC100861.2, NKX2-6, AC012574.1, ADRA1A, MIR548H4, MIR3622B, ENSG00000253875, MIR4287, ENSG00000253290, LOC105379342, ENSG00000253615, PNOC,
AC021678.2, ENSG00000253567, AC108449.2, LOC105379350, ENSG00000254013, LOC128092250, ENSG00000247134, LOC124902062, KCNU1, MRPS7P1, AC091182.2, AC124067.2, ENSG00000254111, AC124067.4, AC137579.2, AC137579.1, AP006545.3, AC084024.3, ENSG00000239218, ENSG00000289104, HTRA4, RPL7AP80, AC009630.3, LINC00293, AC091163.1,
ENSG00000215177, ENSG00000290028, ENSG00000253688, ENSG00000253702, LOC105375826, ENSG00000253810, SNTG1, ENSG00000289095, ENSG00000254314, ENSG00000253924, AC131902.1, LINC02984, RNU6ATAC32P, RP1, LOC105375844, AC018607.1, PENK, PENK-AS1, LOC101929488, ENSG00000287301, AC104051.1, RN7SKP97, SRPK2P1, BHLHE22-AS1, LINC01299,
LOC100288001, ARFGEF1, AC022874.1, SULF1, PRDM14, ENSG00000288966, ENSG00000250979, ENSG00000253784, AC111149.2, AC111149.1, STAU2-AS1, RNU6-1300P, CASC9, ENSG00000276418, RPS5P5, ENSG00000289242, IMPA1, SLC10A5, AC060765.1, RBIS, ENSG00000254380, AC100801.1, RPL32P4, LOC105375623, COX6B1P6,
PIP4P2, RN7SKP231, AC103409.1, RPL34P18, ENSG00000261437, LOC100128548, ENSG00000253105, RGS22, SPAG1, AP003472.2, RNU6-1092P, AC027373.1, AP001208.1, ENSG00000289048, LOC124902079, MIR5680, AP002907.1, RNU6-1224P, ODF1, DCSTAMP, AP000428.2, RNA5SP275, AC105177.1, COL14A1, LINC02855,
AC090753.1, LOC101927588, ENSG00000255313, AC100858.4, ZNF572, LOC101927657, LOC105375750, CASC8, AC104370.1, MIR3686, MIR5194, AF228727.1, TG, ENSG00000289316, ZFAT-AS1, ENSG00000276140, ENSG00000277732, ENSG00000289741, PEG13, AC107375.1, GPR20, SLURP1, LY6D, AC083841.2, GPIHBP1,
ENSG00000254812, ENSG00000181135, CCDC166, MIR937, MIR661, AC233992.1, SLC39A4, FOXH1, RN7SL395P, AL158832.2, DMRT3, RNU6-1073P, RPS5P6, RLN2, TPD52L3, ENSG00000237158, PTPRD-AS1, ENSG00000214121, LINC01235, ENSG00000237137, CDCA4P1, CER1, ENSG00000215237, ENSG00000291185, AL450003.1,
ADAMTSL1, LOC124900282, TUBB8P1, ENSG00000277653, TEK, RNA5SP280, SPINK4, LOC105376020, PTENP1, PTENP1-AS, ENSG00000228352, SPMIP6, CNTFR-AS1, CIMIP2B, SIT1, OR13J1, HRCT1, ENSG00000290538, ENSG00000250850, ENSG00000232920, ENSG00000187988, ENSG00000223716, AL591543.1, FAM240B, CNTNAP3,
ENSG00000276868, LINC03025, CNTNAP3B, LOC124906869, RNA5SP283, LINC01410, AL512625.3, ENSG00000172014, LOC105379444, ZNG1E, ANKRD20A3P, ENSG00000290971, BANCR, MAMDC2, ENSG00000229814, RNA5SP285, AL451127.1, LNCARSR, FRMD3-AS1, SLC28A3, GAS1RR, AL772337.2, ENSG00000234460, MIR4289, BX470209.1,
ENSG00000278382, LINC02957, BEND3P2, SNORA84, MIR3651, ENSG00000225551, AL157827.2, RPL21P86, AL390760.1, ENSG00000204352, ENSG00000290685, MIR548AU, AL360020.1, ENSG00000286850, ENSG00000229345, MIR1302-8, AL354726.1, RN7SL75P, ENSG00000234502, ENSG00000270332, AL807761.3, AL359552.1, PALM2AKAP2-AS1, C9orf152, RNU6-1039P,
ENSG00000271631, FAM225A, ENSG00000237073, ENSG00000282897, AL691420.1, ENSG00000225960, TRAF1, MIR4478, AL359636.2, ZBTB26, CRB2, MIR601, MIR7150, ADGRD2, FXNP2, ENSG00000232630, AL356309.1, ENSG00000234771, ODF2-AS1, ENSG00000236146, LOC105376292, PRRX2-AS1, MIR6855, ENSG00000288924, ENSG00000236658,
ENSG00000288727, AL157938.4, PLPP7, PRRT1B, RN7SL328P, CEL, GBGT1, ENSG00000285245, ABO, SNORD36B, MYMK, LINC02247, LOC124902301, MIR3689C, MIR3689A, FCN1, LINC02907, SOCS5P2, PAEP, PAEPP1, ENSG00000290889, LOC102723971, CR392000.2, ENSG00000274356, AJM1,
AL807752.5, LCN12, ENSG00000236394, AL807752.2, AL807752.3, ENSG00000270259, ENTPD8, CACNA1B-AS2, ENSG00000278130, MT-ND5, MT-TH, MT-TS2, MT-TL2, ENSG00000185960, CSF2RA, IL3RA, ENSG00000236017, GYG2, ARSF, ENSG00000228459, MXRA5, BX842570.1, ENSG00000237490, ANOS1, ENSG00000282300,
ENSG00000291314, FRMPD4, ENSG00000229083, TLR7, MIR6086, GRPR, ENSG00000223498, RAI2, LINC01456, ADGRG2, MIR23C, EIF1AX-AS1, ENSG00000289084, SAT1, SAT1-DT, LOC127933115, ENSG00000228933, MAGEB1, ENSG00000231542, ENSG00000271136, CYBB, AF241728.1, LOC105373175, MIR1587, LINC03099,
ENSG00000189145, AC092268.2, ENSG00000228780, ENSG00000287223, PINCR, MAOB, NDP, LINC01204, MFFP3, ENSG00000236751, RP2, RGN, ARAF, ENSG00000289890, MIR4769, CFP, CXXC1P1, ENSG00000291285, LOC791091, GLOD5, KCND1, FOXP3, PAGE1, PAGE4, DGKK,
CENPVL3, GSPT2, ENSG00000231593, GPR173, MPV17L2P1, AC233728.1, SNORA11G, PAGE2B, SPIN2A, ENSG00000233661, MTMR8, ZC3H12B, MIR223HG, HEPH, ENSG00000226820, RNU6-394P, ENSG00000228328, DGAT2L6, GDPD2, CXCR3, NHSL2, HDAC8, ENSG00000285547, ENSG00000225858, ENSG00000277577,
ENSG00000291306, RN7SL648P, MIR374A, MIR545, ZCCHC13, SLC16A2, ABCB7, MAGEE1, COX7B, RTL3, TENT5D, CHMP1B2P, SH3BGRL, HMGN5, LOC124905233, PCDH11X, FAM133A, NAP1L3, RNU6-332P, TUBB4BP8, PCDH19, SRPX2, TMEM35A, LOC100420247, TMSB15A,
GPRASP1, TCEAL7, PAK3, DCX, RBMXL3, LUZP4, ENSG00000282933, RHOXF1P1, GRIA3, ENSG00000237331, RNU6-122P, SMARCA1, BCORL1, ENSG00000232787, FRMD7, USP26, TFDP3, GPC3-AS1, ENSG00000232068, PLAC1, RNU6-616P, LINC02243, ENSG00000228372, ENSG00000236491, ENSG00000237833,
CT45A1, ENSG00000231513, BRS3, FGF13-AS1, MCF2, HAPSTR2, SOX3, SLITRK4, IDS, LOC100420321, GABRA3, PNMA6E, ENSG00000232725, PDZD4, HCFC1-AS1, AC245140.1, RN7SL697P, ENSG00000232155, EEF1A1P31, RAB39B, SPRY3, TMLHE, TBL1Y, AMELY, ENSG00000233699,
ENSG00000114374, ENSG00000286009, UTY, ENSG00000241859, NLGN4Y, KDM5D, KDM5D-DT

Transcription factor: MAX (MYC associated transcriptional regulator X)
